NOMO-1
Homo sapiens, Harmonizome dataset GDSC Cell Line Gene Expression Profiles

Set type: cell line
Association: gene-cell line associations by differential expression of gene across cell lines
Measurement: gene expression by microarray

High expression (303):
ITGAM, F13A1, RNASE2, CAT, SAMHD1, HK3, MS4A4A, FAR2, S100A12, RFC2, EIF4H, CXCR2, ZFR, IRAK3, NRGN, AK2, CCL23, FCN1, CA5BP1, LY86, BST1, HHLA2, TDRD7, MRPL33, RNASE6,
ICAM3, SLC2A9, IGSF6, NCOA4, TYROBP, KCNE5, SPINK2, SCPEP1, SERPINI2, PADI4, DPEP2, PILRA, CX3CR1, MFSD1, CEP63, MS4A6A, IL10RB, TGM5, APOBR, SERPINB10, TBC1D1, CSF3R, SDHAF3, HAL, CTSG,
MBNL1, AIF1, BPI, NFX1, DEFA4, ERLIN1, PECAM1, GPR20, PARL, HLA-DRB4, LAIR1, EAF2, CNTRL, ATP8B4, RNASE3, SIGLEC7, FRY, TNN, ITGAX, TLR8, NXF3, AOAH, ADA2, CLEC11A, MNDA,
KBTBD11, BMX, MSRA, RBKS, OFD1, HCK, CYBB, PAK1, PLD3, RNF130, HP, BIN2, OSGEP, P2RY13, TLR2, AMMECR1, RHOG, IL18R1, ART3, IL18RAP, GABRA4, LYST, PHKA2, NSUN5, FCAR,
CD68, DEFB1, MYO1F, CDK6, PLAC8, HOXA6, ELANE, CFD, ORM1, DYNC1I1, NEIL3, FCER1G, LAT2, BCL7B, MRTFA, CXCL10, BAZ2B, APAF1, HOMER3, RETN, LMO2, CAMP, DPEP3, NLRP3, DHRS9,
KRIT1, ANKRD55, FOSL2, FCGR1A, ITGB2, PSTPIP2, TOPBP1, OLIG2, MT1G, CD84, CHCHD7, LILRA2, FCGR2C, ADGRL2, FLT3, FES, GPRASP3, CYRIB, ASGR2, DOCK2, KCNN2, CCR2, ATG3, PARP8, NME8,
GMIP, CD86, MKNK1, JARID2, MPO, EPB41L3, KLRF1, TAOK3, EVI2B, DMXL2, NUDT7, ITGAL, FGL2, CDHR1, CD302, ZNF518A, RNASET2, MT1F, S100A8, KRT31, ACTR2, ARHGEF3, PRTN3, ARPC2, IL3RA,
ADAP2, GZMA, IL17RA, LRCH4, SLCO4C1, EVI2A, TFEC, AZU1, LTC4S, HOXA9, MICU1, DMTF1, ADGRE1, HLA-DRB6, DES, PCYOX1L, ASH2L, ACP3, LILRA1, THBS4, CAMK1, TKTL1, C2, FUT4, AGO4,
PMS2P2, NFE2, ATG7, PLAG1, ADPGK, SEC23B, POLE3, SMYD3, MLH1, CD33, DISC1, PRLR, ASAP1-IT1, CLEC3B, ZFP36L2, CD4, CCDC28A, CFP, BAG4, SLA, ALAS1, TBC1D12, STAR, PTGER2, FYB1,
JMJD1C, RET, LST1, ELP3, CACNB1, ATPAF2, LILRB4, ARHGAP15, CARD9, COX15, CCR1, EXOC3, DAP, CA2, MT1H, N4BP2L2, BLM, FCGR2B, IFT57, TBL2, GPR65, TSPAN32, HIP1, CLEC4A, GPR18,
GPX1, ADAMDEC1, SPI1, CES1, PTDSS1, CHSY1, PSTPIP1, ADCY7, ZNF189, NINJ2, ARL8B, RBBP7, CLEC5A, PTPRN2, CD93, DYSF, PENK, TPP1, COTL1, SLC35A1, UPK3A, GUSB, PTGER4, P2RX1, LILRB2,
CIDEB, S100A9, MEF2C, LILRA6, FGF6, CSTA, ERP29, SLC8B1, MATK, LILRA3, NIPSNAP3B, TSPOAP1, SLC15A2, HOXA10, MCTP1, ADGRA2, ACAP1, RAP1GDS1, INPP5D, RGS19, C5AR1, NSUN5P2, NXT2, CCL5, CAPZA1,
TRPC7, RCBTB2, BNIP2

Low expression (238):
SLC25A22, DNAJB6, ISCA1, TRIM37, FER1L4, FCGR3B, OLFM1, MATCAP2, PARVA, DUSP14, MAPK11, PPME1, HOXD11, HSPB8, SRPK2, FOXA1, CYP26B1, LRRC42, LGALS3BP, SETBP1, DOHH, GCC1, CLCN5, VPS13A, CAMK2N1,
ARVCF, UBE3C, VGF, PSG6, CD59, PLA2R1, HSPA8, PITX1, WASF1, UBE2Z, POLR2F, PPP1R14D, KRT6B, CAV3, CRY2, IGHMBP2, ORC5, PCDH1, CHRNB3, HSD17B2, PMPCB, PAPPA2, STIP1, AJAP1, BLZF1,
COL16A1, CISD1, LHFPL6, TPSG1, OXTR, SH3GL3, ARHGAP5, PDLIM4, RRAGA, DUSP1, GARRE1, SYNE2, OR7E24, SLC39A1, GHRHR, RAPGEF5, CEMIP2, OR7A10, KIF3A, PUS7, PCGF2, H4C7, AUH, MAP3K14, SCN11A,
TULP3, FNDC4, TMPRSS15, FJX1, GPR161, BRAF, DNM3, CNOT4, FBXL2, FZD4, SLC38A3, WDR45B, TAS2R9, H2BC10, RDH11, GCKR, EIF4G2, EPHA2, FGD1, ZNF112, GOLGA4, ZNF205, VGLL4, ZNF287, DOK4,
DYNC1H1, FBXO21, YKT6, SIPA1L1, LINC00312, ABCF2, CSPG5, FASTK, PLAA, DNAJB1, DMPK, AHSA1, IFT74, PIK3R2, IRS1, PAMR1, JUN, N4BP2L2-IT2, CDC42BPA, CBLL1, WDR47, ADGRG6, COPG2IT1, HSPA1L, ADRM1,
KLHL27, FBXW11, WARS2, EGLN3, H2AC18, SEMA7A, CASKIN2, IQCE, FAM50A, PRSS3P2, S100A2, RNF38, UGCG, MSX1, DYNLL1, PCDH17, UBFD1, QTRT1, GNG12, CARD10, LSR, ITGA9, DLX2, GFPT1, CHRNB2,
RERE, SCN5A, CCDC86, ZNF215, RINT1, FOLH1, GPM6A, TMEM147, GIPC1, CDC37L1, OTC, COL13A1, KRT38, DLK2, DNAJC6, NFKBIL1, FAM3C, PIP5K1C, FTSJ3, LRRC20, IFT56, TOB2, CLDN16, MMP28, HEY2,
ULBP2, LHFPL2, PLS3, TGFB2, GPC6, CALU, ACBD3, LRP1B, SERPINA7, SAV1, SNTB2, ZG16, DNAJB9, PDE4DIP, ETNPPL, FCGBP, TWF1, MARK1, DGCR2, P2RX6, OR11A1, BMP5, ELOA, YRDC, ABCA12,
MAP3K13, ADGRG1, TSEN34, ZFP30, SLC25A51, KCNMB4, TLR3, BMPR2, HTRA1, CTAGE1, ADRA2B, ZCCHC4, LMO7, CHRNA5, NMBR, NRBP1, MPZL1, NDUFB2, MAP4, ADH6, ATP8B2, MTOR, VAPB, OAZ2, CLDN8,
F2RL1, STAU1, SLC30A10, CALM2, SERPINA6, CRISP1, IL7, KRT13, DNAI1, BICC1, CCT3, SOCS5, GRIA1
